Structure: CaP motoneuron
Species: Danio rerio
Database: Alliance of Genome Resources curated wild-type expression
Description: A primary motor neuron part of the spinal cord. The CaP motoneuron is found within 1 soma diameter of the ventral root. The axon of the CaP motoneuron extends ventrally from the ventral root, within the space between the notochord and the medial surface of the axial muscles.  Below the notochord, the axon extends within the ventral median septum to the ventral edge of the axial muscles, where it turns dorsally and laterally to project over the lateral surface of the axial muscles.
Identifier: ZFA:0009243
Synonyms: CAP motoneurons; caudal primary motoneuron
Parent terms: is a primary motor neuron
Aspect: zebrafish anatomy

Genes expressed here (19):
- dcc (DCC netrin 1 receptor): (Pharyngula:Prim-5, RNA in situ) PMID:22003409
- dscama (DS cell adhesion molecule a): (Pharyngula:Prim-5, RNA in situ) PMID:22003409
- epb41l3a (erythrocyte membrane protein band 4.1 like 3a): (Pharyngula:Prim-5, expression assay) PMID:30286167
- gfra1b (gdnf family receptor alpha 1b): (Pharyngula:Prim-5, RNA in situ) PMID:11237470
- grna (granulin a): (Pharyngula:Prim-5, RNA in situ) PMID:20946666
- inab (internexin neuronal intermediate filament protein, alpha b): (Segmentation:14-19 somites, RNA in situ) PMID:24533123; (Pharyngula:Prim-5, RNA in situ) PMID:24533123
- irx3a (iroquois homeobox 3a): (Segmentation:10-13 somites, RNA in situ) PMID:15580554; (Segmentation:5-9 somites, RNA in situ) PMID:15580554; 1 more
- isl1a (ISL LIM homeobox 1a): (Segmentation:14-19 somites, RNA in situ) PMID:23122226; (Pharyngula:Prim-5, RNA in situ) PMID:23136389
- isl2a (ISL LIM homeobox 2a): (Hatching:Long-pec, RNA in situ) PMID:16943272; (Segmentation:26+ somites, RNA in situ) PMID:18664287; 21 more
- lhx3 (LIM homeobox 3): (Pharyngula:Prim-5, RNA in situ) PMID:8575312; (Segmentation:14-19 somites, RNA in situ) PMID:8575312
- met (MET proto-oncogene, receptor tyrosine kinase): (Pharyngula:Prim-5, RNA in situ) PMID:18664287; (Segmentation:26+ somites, RNA in situ) PMID:18664287
- mnx1 (motor neuron and pancreas homeobox 1): (Segmentation:14-19 somites, RNA in situ) PMID:23122226; (Pharyngula:Prim-5, RNA in situ); 5 more
- mnx2a (motor neuron and pancreas homeobox 2a): (Pharyngula:Prim-5, RNA in situ) PMID:23122226; (Segmentation:20-25 somites, RNA in situ) PMID:23122226; 3 more
- mnx2b (motor neuron and pancreas homeobox 2b): (Segmentation:10-13 somites, RNA in situ) PMID:23122226; (Segmentation:14-19 somites, RNA in situ) PMID:23122226
- olig2 (oligodendrocyte lineage transcription factor 2): (Segmentation:20-25 somites, RNA in situ) PMID:19425111
- prdm14 (PR domain containing 14): (Segmentation:10-13 somites, RNA in situ) PMID:23136389; (Segmentation:20-25 somites, RNA in situ) PMID:23136389
- scn8aa (sodium channel, voltage gated, type VIII, alpha subunit a): (Hatching:Long-pec, RNA in situ) PMID:16943272
- sema5a (sema domain, seven thrombospondin repeats (type 1 and type 1-like), transmembrane domain (TM) and short cytoplasmic domain, (semaphorin) 5A): (Segmentation:26+ somites, RT-PCR) PMID:19059233; (Hatching:Long-pec, RT-PCR) PMID:19059233; 6 more
- syt2b (synaptotagmin IIb): (Larval:Protruding-mouth, immunohistochemistry) PMID:29263815; (Pharyngula:Prim-5, immunohistochemistry) PMID:25231761
